Set: STILONIUM IODIDE
Species: Homo sapiens
Database: Harmonizome dataset DGIdb Drug Targets 2026
Link: https://dgidb.org/results?searchType=drug&searchTerms=STILONIUM IODIDE
Set type: drug
Association: protein-drug associations by data aggregation and curation
Measurement: association by data aggregation

Genes (7):
- APOBEC3A (apolipoprotein B mRNA editing enzyme catalytic subunit 3A)
- CTDSP1 (CTD small phosphatase 1)
- APOBEC3G (apolipoprotein B mRNA editing enzyme catalytic subunit 3G)
- TARDBP (TAR DNA binding protein)
- BAZ2B (bromodomain adjacent to zinc finger domain 2B)
- NFE2L2 (NFE2 like bZIP transcription factor 2)
- AR (androgen receptor)
